GO term: AP-2 adaptor complex
Species: Schizosaccharomyces pombe
Database: Gene Ontology annotations
Description: A heterotetrameric AP-type membrane coat adaptor complex that consists of alpha, beta2, mu2 and sigma2 subunits, and links clathrin to the membrane surface of a vesicle, and the cargo receptors during receptor/clathrin mediated endocytosis. Vesicles with AP-2-containing coats are normally found primarily near the plasma membrane, on endocytic vesicles. In at least humans, the AP-2 complex can be heterogeneric due to the existence of multiple subunit isoforms encoded by different alpha genes (alphaA and alphaC).
Identifier: GO:0030122
Synonyms: HA2; HA2 clathrin adaptor
Parent terms: is a clathrin adaptor complex; is a plasma membrane protein complex; part of clathrin coat of endocytic vesicle; part of clathrin coat of coated pit
Aspect: cellular component
Evidence codes: EXP inferred from experiment; IBA biological aspect of ancestor; IEA electronic annotation; ISO sequence orthology

Genes annotated directly (4):
- apm4 (AP-2 adaptor complex subunit Apm4): part of, IBA
- aps2 (AP-2 adaptor complex subunit Aps2): part of, IEA; ISO
- apl3 (AP-2 adaptor complex subunit Alp3): part of, EXP PMID:26749213; IEA; IBA
- apl1 (AP-2 adaptor complex subunit Apl1): part of, ISO
